# dorsal aorta development

Organism: Macaca mulatta
Source: Gene Ontology annotations
Aspect: biological process
Evidence codes: IEA electronic annotation

The progression of the dorsal aorta over time, from its initial formation to the mature structure. The dorsal aorta is a blood vessel in a single-pass circulatory system that carries oxygenated blood from the gills to the rest of the body. In a single-pass circulatory system blood passes once through the heart to supply the body once.

Genes annotated directly (2):
- NGFR (nerve growth factor receptor): involved in, IEA
- NKX3-1 (NK3 homeobox 1): involved in, IEA

Further genes annotated to more specific terms (6):
RBPJ, HEY2, DLL4, BMPR1A, ACVRL1, ENG

Identifier: GO:0035907
Parent terms: is a aorta development
Child terms with annotated genes: dorsal aorta morphogenesis (6)
